Relations of Homo sapiens ITFG1 in curated interaction databases, through Pathway Commons

ITFG1 interacts with A4GNT (BioGRID) [PMID 33961781]; ABCE1 (BioGRID) [PMID 25437307]; ABCF1 (BioGRID) [PMID 25437307]; ACTB (BioGRID) [PMID 25437307]; ACTC1 (BioGRID) [PMID 25437307]; ACTL6A (BioGRID) [PMID 25437307]; AGK (BioGRID) [PMID 25437307]; AGTRAP (BioGRID) [PMID 25437307]; AHCY (BioGRID) [PMID 25437307]; AIFM1 (BioGRID) [PMID 25437307]; AIMP1 (BioGRID) [PMID 25437307]; AIMP2 (BioGRID) [PMID 25437307]; AKAP8 (BioGRID) [PMID 25437307]; AKAP8L (BioGRID) [PMID 25437307]; ALG5 (BioGRID) [PMID 25437307]; ALYREF (BioGRID) [PMID 25437307]; AMBRA1 (BioGRID) [PMID 25437307]; ANKRD40 (BioGRID) [PMID 25437307]; AP3D1 (BioGRID) [PMID 25437307]; APEH (BioGRID) [PMID 25437307]; ATF1 (BioGRID) [PMID 25437307]; ATG9A (BioGRID) [PMID 25437307]; ATP1B3 (BioGRID) [PMID 33961781]; ATP5F1A (BioGRID) [PMID 25437307]; ATP5F1B (BioGRID) [PMID 25437307].
ITFG1 interacts with ATP5F1C (BioGRID) [PMID 25437307]; ATP5ME (BioGRID) [PMID 25437307]; ATP5MK (BioGRID) [PMID 25437307]; ATP6AP1 (BioGRID) [PMID 25437307]; B4GAT1 (BioGRID) [PMID 25437307, 33961781]; BAG2 (BioGRID) [PMID 25437307]; BAG4 (BioGRID) [PMID 25437307]; BCAP31 (BioGRID) [PMID 25437307]; BRICD5 (BioGRID) [PMID 33961781]; BRIX1 (BioGRID) [PMID 25437307]; BTF3 (BioGRID) [PMID 25437307]; C1QBP (BioGRID) [PMID 25437307]; CAD (BioGRID) [PMID 25437307]; CALM1 (BioGRID) [PMID 25437307]; CALM2 (BioGRID) [PMID 25437307]; CALM3 (BioGRID) [PMID 25437307]; CALU (BioGRID) [PMID 25437307]; CANX (BioGRID) [PMID 25437307]; CAPRIN1 (BioGRID) [PMID 25437307]; CCDC124 (BioGRID) [PMID 25437307]; CCT2 (BioGRID) [PMID 25437307]; CCT3 (BioGRID) [PMID 25437307]; CCT4 (BioGRID) [PMID 25437307]; CCT5 (BioGRID) [PMID 25437307]; CCT6A (BioGRID) [PMID 25437307].
ITFG1 interacts with CCT7 (BioGRID) [PMID 25437307]; CCT8 (BioGRID) [PMID 25437307]; CD1B (IntAct/BioGRID) [PMID 26186194, 28514442, 33961781]; CD3E (BioGRID) [PMID 33961781]; CD70 (BioGRID) [PMID 33961781]; CDC42EP1 (BioGRID) [PMID 25437307]; CDC73 (IntAct/BioGRID) [PMID 21900206]; CDH5 (IntAct/BioGRID) [PMID 28514442, 33961781]; CEACAM21 (IntAct/BioGRID) [PMID 26186194, 28514442, 33961781]; CEP170 (BioGRID) [PMID 25437307]; CEP44 (BioGRID) [PMID 25437307]; CEP97 (BioGRID) [PMID 25437307]; CKAP4 (BioGRID) [PMID 25437307]; CKAP5 (BioGRID) [PMID 25437307]; CKMT1A (BioGRID) [PMID 25437307]; CKMT1B (BioGRID) [PMID 25437307]; CLEC4A (BioGRID) [PMID 33961781]; CLTA (BioGRID) [PMID 25437307]; COA1 (BioGRID) [PMID 25437307]; COPE (BioGRID) [PMID 25437307]; COX5A (BioGRID) [PMID 25437307]; COX7A2 (BioGRID) [PMID 25437307]; CPD (BioGRID) [PMID 25437307]; CRLF2 (BioGRID) [PMID 33961781]; CSNK2A1 (BioGRID) [PMID 25437307].
ITFG1 interacts with CSNK2B (BioGRID) [PMID 25437307]; CSTF1 (BioGRID) [PMID 25437307]; CSTF2 (BioGRID) [PMID 25437307]; CTNNA1 (BioGRID) [PMID 25437307]; CTNNB1 (BioGRID) [PMID 25437307]; CTNND1 (BioGRID) [PMID 25437307]; CTTN (BioGRID) [PMID 25437307]; DARS1 (BioGRID) [PMID 25437307]; DCAKD (BioGRID) [PMID 25437307]; DDB1 (BioGRID) [PMID 25437307]; DDOST (BioGRID) [PMID 25437307]; DDX1 (BioGRID) [PMID 25437307]; DDX17 (BioGRID) [PMID 25437307]; DDX21 (BioGRID) [PMID 25437307]; DDX3X (BioGRID) [PMID 25437307]; DDX5 (BioGRID) [PMID 25437307]; DDX6 (BioGRID) [PMID 25437307]; DHCR24 (BioGRID) [PMID 25437307]; DHX30 (BioGRID) [PMID 25437307]; DHX9 (BioGRID) [PMID 25437307]; DIABLO (BioGRID) [PMID 25437307]; DIS3 (BioGRID) [PMID 25437307]; DLST (BioGRID) [PMID 25437307]; DNAJA1 (BioGRID) [PMID 25437307]; DNAJA2 (BioGRID) [PMID 25437307].
ITFG1 interacts with DNAJA3 (BioGRID) [PMID 25437307]; DNAJB11 (BioGRID) [PMID 25437307]; DNAJB6 (BioGRID) [PMID 25437307]; DNAJC10 (BioGRID) [PMID 25437307]; DSG2 (BioGRID) [PMID 25437307]; DYNLL1 (BioGRID) [PMID 25437307]; DYNLRB1 (BioGRID) [PMID 25437307]; EEF1A1 (BioGRID) [PMID 25437307]; EEF1B2 (BioGRID) [PMID 25437307]; EEF1D (BioGRID) [PMID 25437307]; EEF1E1 (BioGRID) [PMID 25437307]; EEF2 (BioGRID) [PMID 25437307]; EFTUD2 (BioGRID) [PMID 25437307]; EIF2B5 (BioGRID) [PMID 25437307]; EIF2S3 (BioGRID) [PMID 25437307]; EIF3B (BioGRID) [PMID 25437307]; EIF3D (BioGRID) [PMID 25437307]; EIF3F (BioGRID) [PMID 25437307]; EIF3G (BioGRID) [PMID 25437307]; EIF3I (BioGRID) [PMID 25437307]; EIF4A2 (BioGRID) [PMID 25437307]; EIF6 (BioGRID) [PMID 25437307]; ELAVL1 (BioGRID) [PMID 25437307]; ELOB (BioGRID) [PMID 25437307]; ELOC (BioGRID) [PMID 25437307].
ITFG1 interacts with ENTPD2 (BioGRID) [PMID 33961781]; EPRS1 (BioGRID) [PMID 25437307]; ERP44 (BioGRID) [PMID 25437307]; ETF1 (BioGRID) [PMID 25437307]; EWSR1 (BioGRID) [PMID 25437307]; FAM118B (IntAct/BioGRID) [PMID 21900206]; FAM131B (BioGRID) [PMID 25437307]; FAM98B (BioGRID) [PMID 25437307]; FAR1 (BioGRID) [PMID 25437307]; FARSA (BioGRID) [PMID 25437307]; FARSB (BioGRID) [PMID 25437307]; FASN (BioGRID) [PMID 25437307]; FAU (BioGRID) [PMID 25437307]; FBL (BioGRID) [PMID 25437307]; FBXO6 (BioGRID) [PMID 22268729, 32409323]; FKBP10 (BioGRID) [PMID 25437307]; FLOT2 (BioGRID) [PMID 25437307]; FUS (BioGRID) [PMID 25437307]; FYCO1 (BioGRID) [PMID 25437307]; GANAB (BioGRID) [PMID 25437307]; GAPDH (BioGRID) [PMID 25437307]; GLUD1 (BioGRID) [PMID 25437307]; GNL3 (BioGRID) [PMID 25437307]; GOLGA1 (BioGRID) [PMID 25437307]; GOLIM4 (BioGRID) [PMID 25437307].
ITFG1 interacts with GP9 (BioGRID) [PMID 33961781]; GPX8 (BioGRID) [PMID 25437307]; GSE1 (BioGRID) [PMID 25437307]; GTF2I (BioGRID) [PMID 25437307]; GTF3C3 (BioGRID) [PMID 25437307]; GTF3C5 (BioGRID) [PMID 25437307]; GTF3C6 (BioGRID) [PMID 25437307]; GTPBP4 (BioGRID) [PMID 25437307]; H1-2 (BioGRID) [PMID 25437307]; H4C1 (BioGRID) [PMID 25437307]; H4C11 (BioGRID) [PMID 25437307]; H4C12 (BioGRID) [PMID 25437307]; H4C13 (BioGRID) [PMID 25437307]; H4C14 (BioGRID) [PMID 25437307]; H4C15 (BioGRID) [PMID 25437307]; H4C16 (BioGRID) [PMID 25437307]; H4C2 (BioGRID) [PMID 25437307]; H4C3 (BioGRID) [PMID 25437307]; H4C4 (BioGRID) [PMID 25437307]; H4C5 (BioGRID) [PMID 25437307]; H4C6 (BioGRID) [PMID 25437307]; H4C8 (BioGRID) [PMID 25437307]; H4C9 (BioGRID) [PMID 25437307]; HADHA (BioGRID) [PMID 25437307]; HADHB (BioGRID) [PMID 25437307].
ITFG1 interacts with HDAC1 (BioGRID) [PMID 25437307]; HDAC6 (BioGRID) [PMID 25437307]; HDLBP (BioGRID) [PMID 25437307]; HLA-A (BioGRID) [PMID 25437307]; HLA-B (BioGRID) [PMID 33961781]; HLA-C (BioGRID) [PMID 26186194, 33961781]; HLA-DPA1 (IntAct/BioGRID) [PMID 26186194, 28514442, 33961781]; HLA-DRB1 (BioGRID) [PMID 33961781]; HMOX2 (IntAct/BioGRID) [PMID 21900206]; HNRNPA0 (BioGRID) [PMID 25437307]; HNRNPA1 (BioGRID) [PMID 25437307]; HNRNPA2B1 (BioGRID) [PMID 25437307]; HNRNPA3 (BioGRID) [PMID 25437307]; HNRNPAB (BioGRID) [PMID 25437307]; HNRNPC (BioGRID) [PMID 25437307]; HNRNPD (BioGRID) [PMID 25437307]; HNRNPDL (BioGRID) [PMID 25437307]; HNRNPF (BioGRID) [PMID 25437307]; HNRNPH1 (BioGRID) [PMID 25437307]; HNRNPH2 (BioGRID) [PMID 25437307]; HNRNPH3 (BioGRID) [PMID 25437307]; HNRNPK (BioGRID) [PMID 25437307]; HNRNPL (BioGRID) [PMID 25437307, 28611215]; HNRNPM (BioGRID) [PMID 25437307]; HNRNPR (BioGRID) [PMID 25437307].
ITFG1 interacts with HNRNPU (BioGRID) [PMID 25437307]; HNRNPUL1 (BioGRID) [PMID 25437307]; HNRNPUL2 (BioGRID) [PMID 25437307]; HOXB6 (BioGRID) [PMID 25437307]; HSD17B12 (BioGRID) [PMID 25437307]; HSP90AA1 (BioGRID) [PMID 25437307]; HSP90AB1 (BioGRID) [PMID 25437307]; HSP90B1 (BioGRID) [PMID 25437307]; HSPA13 (BioGRID) [PMID 25437307]; HSPA1A (BioGRID) [PMID 25437307]; HSPA1B (BioGRID) [PMID 25437307]; HSPA5 (BioGRID) [PMID 25437307]; HSPA7 (BioGRID) [PMID 25437307]; HSPA8 (BioGRID) [PMID 25437307]; HSPD1 (BioGRID) [PMID 25437307]; HTATSF1 (BioGRID) [PMID 25437307]; IARS1 (BioGRID) [PMID 25437307]; ICAM2 (BioGRID) [PMID 33961781]; IDH2 (BioGRID) [PMID 25437307]; IGF2BP1 (BioGRID) [PMID 25437307]; IKBIP (BioGRID) [PMID 25437307]; IL20RB (BioGRID) [PMID 33961781]; ILF2 (BioGRID) [PMID 25437307]; ILF3 (BioGRID) [PMID 25437307]; IMMT (BioGRID) [PMID 25437307].
ITFG1 interacts with IMPDH2 (BioGRID) [PMID 25437307]; IRS4 (BioGRID) [PMID 25437307]; KARS1 (BioGRID) [PMID 25437307]; KCTD6 (BioGRID) [PMID 25437307]; KCTD7 (BioGRID) [PMID 25437307]; KHDRBS1 (BioGRID) [PMID 25437307]; KLRG2 (BioGRID) [PMID 33961781]; LARS1 (BioGRID) [PMID 25437307]; LGALS3BP (BioGRID) [PMID 25437307]; LILRB4 (BioGRID) [PMID 33961781]; LLPH (BioGRID) [PMID 25437307]; LMAN2 (BioGRID) [PMID 25437307]; LMAN2L (BioGRID) [PMID 25437307]; LRRC59 (BioGRID) [PMID 25437307]; LRRN4CL (BioGRID) [PMID 33961781]; LSM14A (BioGRID) [PMID 25437307]; LSM14B (BioGRID) [PMID 25437307]; LSMEM2 (BioGRID) [PMID 33961781]; LSR (BioGRID) [PMID 25437307]; LUC7L2 (BioGRID) [PMID 25437307]; LYAR (BioGRID) [PMID 25437307]; MAP1A (BioGRID) [PMID 25437307]; MAP1B (BioGRID) [PMID 25437307]; MAP4 (BioGRID) [PMID 25437307]; MARS1 (BioGRID) [PMID 25437307].
ITFG1 interacts with MATR3 (BioGRID) [PMID 25437307]; MDC1 (BioGRID) [PMID 25437307]; MEF2A (BioGRID) [PMID 25437307]; MGAT2 (BioGRID) [PMID 25437307]; MKRN2 (BioGRID) [PMID 25437307]; MMGT1 (BioGRID) [PMID 25437307]; MRPL12 (BioGRID) [PMID 25437307]; MRPL44 (IntAct/BioGRID) [PMID 21900206]; MRPS10 (BioGRID) [PMID 25437307]; MRPS17 (BioGRID) [PMID 25437307]; MRPS18B (BioGRID) [PMID 25437307]; MRPS22 (BioGRID) [PMID 25437307]; MRPS27 (BioGRID) [PMID 25437307]; MRPS28 (BioGRID) [PMID 25437307]; MRPS34 (BioGRID) [PMID 25437307]; MRPS7 (BioGRID) [PMID 25437307]; MTDH (BioGRID) [PMID 25437307]; MTFR1 (BioGRID) [PMID 25437307]; MTHFD1 (BioGRID) [PMID 25437307]; MTHFD1L (BioGRID) [PMID 25437307]; NACA (BioGRID) [PMID 25437307]; NAP1L1 (BioGRID) [PMID 25437307]; NCL (BioGRID) [PMID 25437307]; NDUFA4 (BioGRID) [PMID 25437307]; NDUFA5 (BioGRID) [PMID 25437307].
ITFG1 interacts with NDUFA8 (BioGRID) [PMID 25437307]; NDUFAB1 (BioGRID) [PMID 25437307]; NDUFB10 (BioGRID) [PMID 25437307]; NDUFB11 (BioGRID) [PMID 25437307]; NDUFB4 (BioGRID) [PMID 25437307]; NDUFB9 (BioGRID) [PMID 25437307]; NDUFS1 (BioGRID) [PMID 25437307]; NDUFS2 (BioGRID) [PMID 25437307]; NDUFS7 (BioGRID) [PMID 25437307]; NDUFV2 (BioGRID) [PMID 25437307]; NECTIN4 (BioGRID) [PMID 33961781]; NIPSNAP1 (BioGRID) [PMID 25437307]; NIPSNAP2 (BioGRID) [PMID 25437307]; NKRF (BioGRID) [PMID 25437307]; NPM1 (BioGRID) [PMID 25437307]; NSG2 (BioGRID) [PMID 33961781]; NSUN2 (BioGRID) [PMID 25437307]; NUDT3 (IntAct/BioGRID) [PMID 21900206]; NUP210 (BioGRID) [PMID 25437307]; OCLN (BioGRID) [PMID 25437307]; P4HB (BioGRID) [PMID 25437307]; PA2G4 (BioGRID) [PMID 25437307]; PABPC1 (BioGRID) [PMID 25437307]; PABPC4 (BioGRID) [PMID 25437307]; PARP1 (BioGRID) [PMID 25437307].
ITFG1 interacts with PCBP2 (BioGRID) [PMID 25437307]; PCDHA11 (BioGRID) [PMID 33961781]; PCDHA9 (BioGRID) [PMID 33961781]; PCDHB3 (BioGRID) [PMID 33961781]; PCDHB7 (BioGRID) [PMID 33961781]; PCDHGA4 (BioGRID) [PMID 33961781]; PCDHGA5 (BioGRID) [PMID 33961781]; PCDHGA6 (BioGRID) [PMID 33961781]; PCDHGB1 (IntAct/BioGRID) [PMID 28514442, 33961781]; PCDHGB2 (BioGRID) [PMID 33961781]; PCMT1 (BioGRID) [PMID 25437307]; PCNA (BioGRID) [PMID 25437307]; PDIA6 (BioGRID) [PMID 25437307]; PFDN2 (BioGRID) [PMID 25437307]; PHB1 (BioGRID) [PMID 25437307]; PHB2 (BioGRID) [PMID 25437307]; PHF6 (BioGRID) [PMID 25437307]; PICK1 (BioGRID) [PMID 33961781]; PISD (BioGRID) [PMID 25437307]; POLR1C (BioGRID) [PMID 25437307]; POLR2B (BioGRID) [PMID 25437307]; POLR2E (BioGRID) [PMID 25437307]; POLR2L (BioGRID) [PMID 25437307]; PPP1CA (BioGRID) [PMID 25437307]; PPP2CA (BioGRID) [PMID 25437307].
ITFG1 interacts with PPP2R1A (BioGRID) [PMID 25437307]; PPP2R5A (BioGRID) [PMID 25437307]; PPP6R3 (BioGRID) [PMID 25437307]; PRKAR2B (BioGRID) [PMID 25437307]; PRKDC (BioGRID) [PMID 25437307]; PRKRA (BioGRID) [PMID 25437307]; PRMT1 (BioGRID) [PMID 25437307]; PRORP (BioGRID) [PMID 25437307]; PRPF19 (BioGRID) [PMID 25437307]; PRPF39 (BioGRID) [PMID 25437307]; PRPS1 (BioGRID) [PMID 25437307]; PRPSAP1 (BioGRID) [PMID 25437307]; PTBP1 (BioGRID) [PMID 25437307]; PUF60 (BioGRID) [PMID 25437307]; PVRIG (BioGRID) [PMID 33961781]; QARS1 (BioGRID) [PMID 25437307]; RABGGTB (BioGRID) [PMID 25437307]; RACK1 (BioGRID) [PMID 25437307]; RALBP1 (BioGRID) [PMID 25437307]; RARA (BioGRID) [PMID 25437307]; RARS1 (BioGRID) [PMID 25437307]; RBBP4 (BioGRID) [PMID 25437307]; RBBP7 (BioGRID) [PMID 25437307]; RBBP8 (BioGRID) [PMID 25437307]; RBM14 (BioGRID) [PMID 25437307].
ITFG1 interacts with RBM39 (BioGRID) [PMID 25437307]; RBMX (BioGRID) [PMID 25437307]; RCN1 (BioGRID) [PMID 25437307]; RCN2 (BioGRID) [PMID 25437307]; RCOR1 (BioGRID) [PMID 25437307]; RECQL (BioGRID) [PMID 25437307]; RELB (BioGRID) [PMID 25437307]; REPS1 (BioGRID) [PMID 25437307]; RFC3 (BioGRID) [PMID 25437307]; RIF1 (BioGRID) [PMID 25437307]; RNF138 (BioGRID) [PMID 25437307]; RNF4 (BioGRID) [PMID 29180619]; RPL10 (BioGRID) [PMID 25437307]; RPL10A (BioGRID) [PMID 25437307]; RPL11 (BioGRID) [PMID 25437307]; RPL12 (BioGRID) [PMID 25437307]; RPL13 (BioGRID) [PMID 25437307]; RPL13A (BioGRID) [PMID 25437307]; RPL14 (BioGRID) [PMID 25437307]; RPL15 (BioGRID) [PMID 25437307]; RPL17 (BioGRID) [PMID 25437307]; RPL18 (BioGRID) [PMID 25437307]; RPL18A (BioGRID) [PMID 25437307]; RPL19 (BioGRID) [PMID 25437307]; RPL21 (BioGRID) [PMID 25437307].
ITFG1 interacts with RPL22 (BioGRID) [PMID 25437307]; RPL22L1 (BioGRID) [PMID 25437307]; RPL23 (BioGRID) [PMID 25437307]; RPL23A (BioGRID) [PMID 25437307]; RPL24 (BioGRID) [PMID 25437307]; RPL26 (BioGRID) [PMID 25437307]; RPL27 (BioGRID) [PMID 25437307]; RPL27A (BioGRID) [PMID 25437307]; RPL28 (BioGRID) [PMID 25437307]; RPL29 (BioGRID) [PMID 25437307]; RPL3 (BioGRID) [PMID 25437307]; RPL30 (BioGRID) [PMID 25437307]; RPL31 (BioGRID) [PMID 25437307]; RPL32 (BioGRID) [PMID 25437307]; RPL34 (BioGRID) [PMID 25437307]; RPL35 (BioGRID) [PMID 25437307]; RPL35A (BioGRID) [PMID 25437307]; RPL36 (BioGRID) [PMID 25437307]; RPL36A (BioGRID) [PMID 25437307]; RPL37A (BioGRID) [PMID 25437307]; RPL38 (BioGRID) [PMID 25437307]; RPL39 (BioGRID) [PMID 25437307]; RPL4 (BioGRID) [PMID 25437307]; RPL5 (BioGRID) [PMID 25437307]; RPL6 (BioGRID) [PMID 25437307].
ITFG1 interacts with RPL7A (BioGRID) [PMID 25437307]; RPL7P23 (BioGRID) [PMID 25437307]; RPL8 (BioGRID) [PMID 25437307]; RPL9 (BioGRID) [PMID 25437307]; RPL9P7 (BioGRID) [PMID 25437307]; RPL9P8 (BioGRID) [PMID 25437307]; RPLP0 (BioGRID) [PMID 25437307]; RPLP1 (BioGRID) [PMID 25437307]; RPLP2 (BioGRID) [PMID 25437307]; RPN1 (BioGRID) [PMID 25437307]; RPN2 (BioGRID) [PMID 25437307]; RPS10 (BioGRID) [PMID 25437307]; RPS11 (BioGRID) [PMID 25437307]; RPS12 (BioGRID) [PMID 25437307]; RPS13 (BioGRID) [PMID 25437307]; RPS14 (BioGRID) [PMID 25437307]; RPS15 (BioGRID) [PMID 25437307]; RPS15A (BioGRID) [PMID 25437307]; RPS16 (BioGRID) [PMID 25437307]; RPS17 (BioGRID) [PMID 25437307]; RPS18 (BioGRID) [PMID 25437307]; RPS19 (BioGRID) [PMID 25437307]; RPS2 (BioGRID) [PMID 25437307]; RPS20 (BioGRID) [PMID 25437307]; RPS21 (BioGRID) [PMID 25437307].
ITFG1 interacts with RPS23 (BioGRID) [PMID 25437307]; RPS24 (BioGRID) [PMID 25437307]; RPS25 (BioGRID) [PMID 25437307]; RPS26 (BioGRID) [PMID 25437307]; RPS27 (BioGRID) [PMID 25437307]; RPS27A (BioGRID) [PMID 25437307]; RPS28 (BioGRID) [PMID 25437307]; RPS29 (BioGRID) [PMID 25437307]; RPS3 (BioGRID) [PMID 25437307]; RPS3A (BioGRID) [PMID 25437307]; RPS4X (BioGRID) [PMID 25437307]; RPS5 (BioGRID) [PMID 25437307]; RPS6 (BioGRID) [PMID 25437307]; RPS7 (BioGRID) [PMID 25437307]; RPS8 (BioGRID) [PMID 25437307]; RPS9 (BioGRID) [PMID 25437307]; RPSA (BioGRID) [PMID 25437307]; RTCB (BioGRID) [PMID 25437307]; RTRAF (BioGRID) [PMID 25437307]; RUVBL1 (BioGRID) [PMID 25437307]; RUVBL2 (BioGRID) [PMID 25437307]; RYK (BioGRID) [PMID 33961781]; SART3 (BioGRID) [PMID 25437307]; SCN3B (BioGRID) [PMID 33961781]; SDF2 (BioGRID) [PMID 25437307].
ITFG1 interacts with SDF2L1 (BioGRID) [PMID 25437307]; SDF4 (BioGRID) [PMID 25437307]; SEC13 (BioGRID) [PMID 25437307]; SEC23A (BioGRID) [PMID 25437307]; SEC61A1 (BioGRID) [PMID 25437307]; SEC61B (BioGRID) [PMID 25437307]; SEPSECS (BioGRID) [PMID 25437307]; SERBP1 (IntAct/BioGRID) [PMID 21900206, 25437307]; SET (BioGRID) [PMID 25437307]; SF3B3 (BioGRID) [PMID 25437307]; SF3B6 (BioGRID) [PMID 25437307]; SFTPC (BioGRID) [PMID 33961781]; SFXN4 (BioGRID) [PMID 25437307]; SGCA (BioGRID) [PMID 33961781]; SIGMAR1 (BioGRID) [PMID 25437307]; SLAMF8 (BioGRID) [PMID 33961781]; SLC25A1 (BioGRID) [PMID 25437307]; SLC25A10 (BioGRID) [PMID 25437307]; SLC25A11 (BioGRID) [PMID 25437307]; SLC25A13 (BioGRID) [PMID 25437307]; SLC25A22 (BioGRID) [PMID 25437307]; SLC25A3 (BioGRID) [PMID 25437307]; SLC25A33 (BioGRID) [PMID 25437307]; SLC25A5 (BioGRID) [PMID 25437307]; SLC25A6 (BioGRID) [PMID 25437307].
ITFG1 interacts with SLC3A2 (BioGRID) [PMID 25437307]; SLX9 (BioGRID) [PMID 25437307]; SMARCC2 (BioGRID) [PMID 25437307]; SNRNP70 (BioGRID) [PMID 25437307]; SNRPA1 (BioGRID) [PMID 25437307]; SNRPB (BioGRID) [PMID 25437307]; SNRPD1 (BioGRID) [PMID 25437307]; SNRPD2 (BioGRID) [PMID 25437307]; SNRPD3 (BioGRID) [PMID 25437307]; SNRPE (BioGRID) [PMID 25437307]; SNRPF (BioGRID) [PMID 25437307]; SP1 (BioGRID) [PMID 25437307]; SPCS3 (BioGRID) [PMID 25437307]; SPTLC1 (BioGRID) [PMID 25437307]; SRP14 (BioGRID) [PMID 25437307]; SRP9 (BioGRID) [PMID 25437307]; SRPK1 (BioGRID) [PMID 25437307]; SRSF2 (BioGRID) [PMID 25437307]; SRSF3 (BioGRID) [PMID 25437307]; SRSF5 (BioGRID) [PMID 25437307]; SSB (BioGRID) [PMID 25437307]; SSBP1 (BioGRID) [PMID 25437307]; SSR4 (BioGRID) [PMID 25437307]; STOML2 (BioGRID) [PMID 25437307]; STX12 (BioGRID) [PMID 25437307].
ITFG1 interacts with SUB1 (BioGRID) [PMID 25437307]; SUMO3 (BioGRID) [PMID 25437307]; SYNCRIP (BioGRID) [PMID 25437307]; TAF1D (IntAct/BioGRID) [PMID 21900206]; TCOF1 (BioGRID) [PMID 25437307]; TCP1 (BioGRID) [PMID 25437307]; TECR (BioGRID) [PMID 25437307]; TFG (BioGRID) [PMID 25437307]; TFRC (BioGRID) [PMID 25437307]; TGOLN2 (BioGRID) [PMID 35696571]; TIA1 (BioGRID) [PMID 25437307]; TIMM50 (BioGRID) [PMID 25437307]; TIMM9 (BioGRID) [PMID 25437307]; TJAP1 (BioGRID) [PMID 25437307]; TMED10 (BioGRID) [PMID 25437307]; TMEM106A (BioGRID) [PMID 33961781]; TMEM263 (BioGRID) [PMID 25437307]; TMEM30B (IntAct/BioGRID) [PMID 28514442, 33961781]; TMEM33 (BioGRID) [PMID 25437307]; TMEM59 (BioGRID) [PMID 25437307]; TNFRSF14 (IntAct/BioGRID) [PMID 21900206]; TNFSF18 (BioGRID) [PMID 33961781]; TNFSF8 (BioGRID) [PMID 33961781]; TRIM21 (BioGRID) [PMID 25437307]; TRIM28 (BioGRID) [PMID 25437307].
ITFG1 interacts with TRIM67 (BioGRID) [PMID 36215168]; TRMT112 (BioGRID) [PMID 25437307]; TRMT1L (BioGRID) [PMID 25437307]; TRNAU1AP (BioGRID) [PMID 25437307]; TSR1 (BioGRID) [PMID 25437307]; TUBA1A (BioGRID) [PMID 25437307]; TUBA1B (BioGRID) [PMID 25437307]; TUBA1C (BioGRID) [PMID 25437307]; TUBB (BioGRID) [PMID 25437307]; TUBB2B (BioGRID) [PMID 25437307]; TUBB4B (BioGRID) [PMID 25437307]; TUBG1 (BioGRID) [PMID 25437307]; U2AF1 (BioGRID) [PMID 25437307]; U2AF2 (BioGRID) [PMID 25437307]; UGGT1 (BioGRID) [PMID 25437307]; UGT1A7 (BioGRID) [PMID 33961781]; UPK2 (BioGRID) [PMID 33961781]; UQCRB (BioGRID) [PMID 25437307]; UQCRH (BioGRID) [PMID 25437307]; VAMP4 (BioGRID) [PMID 33961781]; VAMP5 (BioGRID) [PMID 33961781]; VCP (BioGRID) [PMID 25437307]; WDR6 (BioGRID) [PMID 25437307]; WDR77 (BioGRID) [PMID 25437307]; XRCC5 (BioGRID) [PMID 25437307].
ITFG1 interacts with XRCC6 (BioGRID) [PMID 25437307]; XRN2 (BioGRID) [PMID 25437307]; YBX1 (BioGRID) [PMID 25437307]; YBX3 (BioGRID) [PMID 25437307]; YTHDF3 (BioGRID) [PMID 25437307]; YWHAE (BioGRID) [PMID 25437307]; YY1 (BioGRID) [PMID 25437307]; ZC3HAV1 (BioGRID) [PMID 25437307]; ZCCHC8 (BioGRID) [PMID 25437307]; ZNF470 (BioGRID) [PMID 25437307]; ZNRD2 (BioGRID) [PMID 25437307].